# congenital nonspherocytic hemolytic anemia 4

Organism: Rattus norvegicus
Source: Rat Genome Database disease ontology annotations
Evidence codes: ISO sequence orthology

A congenital nonspherocytic hemolytic anemia that has material basis in homozygous or compound heterozygous mutation in the PHI gene (GPI) on chromosome 19q13.

Genes annotated directly (1):
- Gpi (glucose-6-phosphate isomerase): ISO from OMIM; ISO from ClinVar PMID:10916680

Identifier: DOID:0051005
Synonyms: CNSHA4; DISORDER OF GLYCOLYSIS; GPI-RELATED CONDITION; HEMOLYTIC ANEMIA DUE TO GLUCOPHOSPHATE ISOMERASE DEFICIENCY; Nonspherocytic Hemolytic Anemia due to Glucose Phosphate Isomerase Deficiency
Parent terms: is a autosomal recessive disease; is a congenital nonspherocytic hemolytic anemia; is a inherited metabolic disorder
